# MP:0010763 abnormal hematopoietic stem cell physiology

Organism: Mus musculus
Source: Enrichr library MGI Mammalian Phenotype 2017
Set type: genes associated with a phenotype

Genes (24):
Asxl1, Bid, Cdh5, Cdk6, Fancc, Fubp1, Gpc3, Id1, Jam2, Kmt2a, Lyl1, Mecom, Msi2, Npm1, Pak2, Pclaf, Per2, Prkdc, Rapgef2, Rps27l, Spi1, Tet2, Tle4, Trp53
